Organism: Homo sapiens
Source: MSigDB 2026.2.Hs, GO biological process

Members (30):
ADCY7 EGFR EPG5 FCRL3 GRAMD4 HAVCR2 HMGB1 IRAK1 IRAK4 IRF5 LILRA4 LYN MSR1 MYD88 NR1H4 PIK3AP1 PLD3 PPT1 PTPRS RAB7B RSAD2 RTN4 SLC15A4 SYK TASL
TLR9 TNIP2 TRAF6 UNC93B1 ZDHHC3

Gene set: GOBP_TOLL_LIKE_RECEPTOR_9_SIGNALING_PATHWAY
toll-like receptor 9 signaling pathway
Exact source: GO:0034162
